Organism: Rattus norvegicus
Source: miEAA, GO Annotations indirect mature

microRNAs (6):
rno-miR-130b-3p rno-miR-146a-5p rno-miR-195-5p rno-miR-21-5p rno-miR-29a-3p rno-miR-542-3p

microRNA set: innate immune response (GO:0045087)
